# focal segmental glomerulosclerosis

Organism: Rattus norvegicus
Source: Rat Genome Database disease ontology annotations
Evidence codes: IAGP association of genotype and phenotype; IDA direct assay; IEP expression pattern; IMP mutant phenotype; ISO sequence orthology; ISS sequence or structural similarity

A clinicopathological syndrome or diagnostic term for a type of glomerular injury that has multiple causes, primary or secondary. Clinical features include PROTEINURIA, reduced GLOMERULAR FILTRATION RATE, and EDEMA. Kidney biopsy initially indicates focal segmental glomerular consolidation (hyalinosis) or scarring which can progress to globally sclerotic glomeruli leading to eventual KIDNEY FAILURE.

Genes annotated directly (99):
- Ace2 (angiotensin converting enzyme 2): ISO from CTD PMID:16723697
- Acta2 (actin alpha 2, smooth muscle): ISO from CTD PMID:20493835
- Actn4 (actinin alpha 4): ISO from CTD; ISO from ClinVar PMID:16251236 | susceptibility, ISO PMID:10700177
- Actr3 (actin related protein 3): IAGP PMID:18064521; IEP PMID:27251563
- Agt (angiotensinogen): IEP PMID:21357516; ISO from CTD PMID:19858406
- Agtr1a (angiotensin II receptor, type 1a): IEP PMID:21357516
- Agtr2 (angiotensin II receptor, type 2): IEP PMID:21357516
- Angpt2 (angiopoietin 2): IEP PMID:16628643
- Anln (anillin, actin binding protein): ISO from CTD; ISO from ClinVar PMID:25741868
- Arhgap24 (Rho GTPase activating protein 24): ISO from ClinVar
- Bbs2 (Bardet-Biedl syndrome 2): ISO from ClinVar PMID:25741868
- Bbs7 (Bardet-Biedl syndrome 7): ISO from ClinVar PMID:25741868
- Bdkrb1 (bradykinin receptor B1): ISO PMID:21412216
- C3 (complement C3): ISO from ClinVar PMID:17634448
- Casp9 (caspase 9): treatment, IEP PMID:28245472
- Cat (catalase): ISO PMID:22443450
- Ccl11 (C-C motif chemokine ligand 11): treatment, ISO PMID:22427838
- Ccl3 (C-C motif chemokine ligand 3): ISO PMID:17684420
- Ccn2 (cellular communication network factor 2): ISO from CTD PMID:17121042
- Cd2ap (CD2-associated protein): ISO from CTD; ISO PMID:12764198; ISO from ClinVar PMID:18443213
- Cep120 (centrosomal protein 120): ISO from ClinVar PMID:25741868
- Cep290 (centrosomal protein 290): ISO from ClinVar PMID:25741868
- Cfb (complement factor B): ISO PMID:17522263; ISO from ClinVar PMID:25741868
- Cfh (complement factor H): ISO from ClinVar PMID:16299065
- Cfi (complement factor I): ISO from ClinVar PMID:18825487
- Col4a1 (collagen type IV alpha 1 chain): ISO from CTD PMID:16191423
- Col4a4 (collagen type IV alpha 4 chain): ISO from ClinVar PMID:12028435
- Col4a5 (collagen type IV alpha 5 chain): ISO from ClinVar PMID:10561141
- Coq2 (coenzyme Q2, polyprenyltransferase): ISO from ClinVar PMID:25741868
- Coq8b (coenzyme Q8B): ISO from ClinVar PMID:25741868
- Cplane1 (ciliogenesis and planar polarity effector complex subunit 1): ISO from ClinVar PMID:22425360
- Crb2 (crumbs cell polarity complex component 2): ISO from CTD; ISO from ClinVar PMID:25557779
- Cubn (cubilin): ISO from ClinVar PMID:25741868
- Edn1 (endothelin 1): ISO from CTD PMID:16191423
- Eya1 (EYA transcriptional coactivator and phosphatase 1): ISO from ClinVar PMID:10991693
- Fat1 (FAT atypical cadherin 1): ISO from ClinVar PMID:25741868
- Fn1 (fibronectin 1): ISO from CTD PMID:16191423
- Gnaq (G protein subunit alpha q): ISO from CTD PMID:16267159
- Hadhb (hydroxyacyl-CoA dehydrogenase trifunctional multienzyme complex subunit beta): ISO from ClinVar PMID:25741868
- Havcr1 (hepatitis A virus cellular receptor 1): ISO from CTD PMID:19225054
- Hr (HR, lysine demethylase and nuclear receptor corepressor): IMP PMID:21325752
- Hspb1 (heat shock protein family B (small) member 1): ISO PMID:21931298
- Il1b (interleukin 1 beta): ISO PMID:21412216
- Inf2 (inverted formin 2): ISO from CTD PMID:20023659; ISO from ClinVar PMID:20023659
- Inpp5e (inositol polyphosphate-5-phosphatase E): ISO from ClinVar PMID:25741868
- Itgb3 (integrin subunit beta 3): ISO PMID:21804539
- Itgb4 (integrin subunit beta 4): ISO from ClinVar PMID:25741868
- Jag1 (jagged canonical Notch ligand 1): ISO from ClinVar PMID:16575836
- Lamb2 (laminin subunit beta 2): ISO from ClinVar PMID:20556798
- Lipc (lipase C, hepatic type): IAGP PMID:14531811
- Lmx1b (LIM homeobox transcription factor 1 beta): ISO from ClinVar PMID:25741868
- Lpl (lipoprotein lipase): IEP PMID:14531811
- Med28 (mediator complex subunit 28): ISO from ClinVar PMID:25741868
- Mmp2 (matrix metallopeptidase 2): IEP PMID:19357873
- Mmp9 (matrix metallopeptidase 9): IEP PMID:19357873
- Mpv17 (mitochondrial inner membrane protein MPV17): ISO from CTD PMID:18818194
- Myh10 (myosin heavy chain 10): ISO from CTD PMID:9678433
- Myh9 (myosin, heavy chain 9): ISO from CTD PMID:18794856; ISO from ClinVar PMID:19557653; ISO PMID:21402784
- Myo1e (myosin IE): ISO from CTD
- Myo9a (myosin IXA): ISO from ClinVar PMID:33412162; ISS from MouseDO
- Nos2 (nitric oxide synthase 2): ISO from CTD PMID:16191423
- Nphp1 (nephrocystin 1): ISO from ClinVar PMID:16199547
- Nphp4 (nephrocystin 4): ISO from ClinVar PMID:25741868
- Nphs1 (NPHS1 adhesion molecule, nephrin): ISO PMID:30900988 | disease progression, ISO PMID:21414970
- Nphs2 (NPHS2 stomatin family member, podocin): ISO from ClinVar PMID:11805166; ISO from CTD PMID:15942677
- Nup93 (nucleoporin 93): ISO from ClinVar PMID:32581362
- Pax2 (paired box 2): ISO from CTD; ISO from ClinVar PMID:31001663
- Pcna (proliferating cell nuclear antigen): ISO from CTD PMID:17121042
- Pdss2 (decaprenyl diphosphate synthase subunit 2): ISO from ClinVar PMID:25741868
- Pias1 (protein inhibitor of activated STAT, 1): IEP PMID:19350281
- Plce1 (phospholipase C, epsilon 1): ISO from ClinVar PMID:18975016
- Pmm2 (phosphomannomutase 2): ISO from ClinVar PMID:10386614
- Podxl (podocalyxin-like): ISO from ClinVar PMID:25741868
- Ppp3ca (protein phosphatase 3 catalytic subunit alpha): ISO PMID:26436650
- Ppp3cb (protein phosphatase 3 catalytic subunit beta): ISO PMID:26436650
- Rap1gap (Rap1 GTPase-activating protein): ISO PMID:24642466
- Reg1a (regenerating family member 1 alpha): ISO from ClinVar PMID:25741868
- Rpgrip1l (Rpgrip1-like): ISO from ClinVar PMID:19430481
- Scarb2 (scavenger receptor class B, member 2): ISO from ClinVar PMID:25088547
- Sdccag8 (SHH signaling and ciliogenesis regulator SDCCAG8): ISO from ClinVar PMID:25741868
- Serpine1 (serpin family E member 1): ISO from CTD PMID:18682491 | treatment, IEP PMID:22303720
- Shh (sonic hedgehog signaling molecule): ISO PMID:24744439
- Slc26a3 (solute carrier family 26 member 3): ISO from ClinVar PMID:18847625
- Smarcal1 (SNF2 related chromatin remodeling annealing helicase 1): ISO from ClinVar PMID:11799392
- Spp1 (secreted phosphoprotein 1): ISO from CTD PMID:9294829
- Stat3 (signal transducer and activator of transcription 3): ISO from ClinVar PMID:25741868
- Tctn2 (tectonic family member 2): ISO from ClinVar PMID:25741868
- Tgfb1 (transforming growth factor, beta 1): ISO from CTD PMID:16191423
- Tmem63c (transmembrane protein 63c): ISO PMID:30900988
- Tnf (tumor necrosis factor): ISO PMID:21221075
- Tnfrsf1a (TNF receptor superfamily member 1A): ISO PMID:21221075
- Tnfrsf1b (TNF receptor superfamily member 1B): ISO PMID:21221075
- Trim8 (tripartite motif-containing 8): ISO from ClinVar PMID:25741868
- Trpc6 (transient receptor potential cation channel, subfamily C, member 6): ISO PMID:15879175; ISO PMID:15924139; ISO from ClinVar PMID:25741868; 1 more | treatment, IDA PMID:21839714; IDA PMID:23385000; ISO PMID:22980509
- Umod (uromodulin): ISO from ClinVar PMID:25741868
- Vldlr (very low density lipoprotein receptor): IEP PMID:11786096
- Vwf (von Willebrand factor): ISO PMID:22295953
- Wt1 (WT1 transcription factor): ISO from ClinVar PMID:10571943
- Zmpste24 (zinc metallopeptidase STE24): ISO from CTD PMID:17152860

Genes annotated directly: ISS from MouseDO (4):
- Cmas (cytidine monophosphate N-acetylneuraminic acid synthetase)
- Mir193a (microRNA 193a)
- Srgap1 (SLIT-ROBO Rho GTPase activating protein 1)
- Tnfaip2 (TNF alpha induced protein 2)

Further genes annotated to more specific terms (14):
Ren, Nup205, Avil, Anxa5, Sgpl1, Pla2g7, Ace, Xpo5, Apoe, Dgke, Pkd1, Nup107, Nr3c1, Ddx41

Identifier: DOID:1312
Synonyms: FGS; focal glomerular sclerosis; Focal Glomerulosclerosis; Focal Sclerosing Glomerulonephritides; Focal Sclerosing Glomerulonephritis; FSGS
Parent terms: is a glomerulosclerosis
Child terms with annotated genes: nephrotic syndrome type 2 (21); focal segmental glomerulosclerosis 1 (28); focal segmental glomerulosclerosis 2 (1); focal segmental glomerulosclerosis 5 (1); focal segmental glomerulosclerosis 6 (1); focal segmental glomerulosclerosis 7 (3); focal segmental glomerulosclerosis 8 (1); focal segmental glomerulosclerosis 9 (2); focal segmental glomerulosclerosis 3 (1); Focal Segmental Glomerulosclerosis and Neurodevelopmental Syndrome (1); Salcedo Syndrome (1)
